Organism: Homo sapiens
Source: DSigDB
Evidence: PubChem bioassay activity

Targets (18):
- APOBEC3G (apolipoprotein B mRNA editing enzyme catalytic subunit 3G)
- BAZ2B (bromodomain adjacent to zinc finger domain 2B): Potency 56.2341 uM
- CBFB (core-binding factor subunit beta)
- CBX1 (chromobox 1): Potency 15.8489 uM
- DLD (dihydrolipoamide dehydrogenase)
- EIF4G1 (eukaryotic translation initiation factor 4 gamma 1)
- GAA (alpha glucosidase): Potency 8.8445 uM
- GAPDH (glyceraldehyde-3-phosphate dehydrogenase)
- GSTO1 (glutathione S-transferase omega 1)
- MAPT (microtubule associated protein tau): Potency 14.1254 uM
- MCL1 (MCL1 apoptosis regulator, BCL2 family member)
- MPI (mannose phosphate isomerase): IC50 29.007 uM
- PRMT1 (protein arginine methyltransferase 1)
- PTGER2 (prostaglandin E receptor 2)
- RUNX1 (RUNX family transcription factor 1)
- SENP8 (SUMO peptidase family member, NEDD8 specific)
- TDP1 (tyrosyl-DNA phosphodiesterase 1): Potency 12.9953 uM; Potency 25.929 uM
- VCP (valosin containing protein)

Compound: 4-HYDROXYESTRADIOL
